# symporter activity (GO:0015293)

Organism: Caenorhabditis elegans
Source: WormEnrichr library GO Molecular Function AutoRIF
Set type: genes linked to the term through PubMed papers that mention both

Genes (31):
age-1, apx-1, bkip-1, cav-1, cav-2, clh-1, clk-1, daf-11, daf-16, eat-2, egl-19, ets-4, glr-1, glr-5, inx-19, ipp-5, lag-2, lin-12, mev-1, rab-3, skn-1, slo-1, slo-2, smf-1, smf-2,
svh-2, swip-10, tax-2, tax-4, unc-2, unc-68
